Organism: Homo sapiens
Source: miEAA, miRPathDB WikiPathways mature

microRNAs (3):
- hsa-miR-30a-5p
- hsa-miR-6795-5p
- hsa-miR-6887-5p

microRNA set: DDX1 as a regulatory component of the Drosha microprocessor
